# negative regulation of chromatin modification

Organism: Homo sapiens
Source: Harmonizome dataset GO Biological Process Annotations 2015
Set type: biological process

Any process that stops, prevents or reduces the frequency, rate or extent of chromatin modification. (Gene Ontology, GO_1903309)

Genes (36):
AICDA APOBEC1 ATG5 ATG7 BCOR BRCA1 CTBP1 DNMT1 DNMT3B FOXP3 JARID2 KDM1A KDM3A KDM5A MACROH2A1 MECP2 MTF2 NOC2L OTUB1 PAX5 PHF1 SET SIN3A SIRT1 SKI
SNCA SPI1 SUPT6H TAF7 TET1 TRIP12 TWIST1 UBE2B UBR5 UCN USP17L2

Link: http://amigo.geneontology.org/amigo/term/GO:1903309
